Structure: nerve of pelvic urethra of female
Species: Mus musculus
Database: Alliance of Genome Resources curated wild-type expression
Identifier: EMAPA:31567
Parent terms: is a nerve of urinary system; part of pelvic urethra of female; part of nerve of urethra
Aspect: anatomical structure

Genes expressed here (4):
- Kdm1a (lysine (K)-specific demethylase 1A): (TS27, RNA in situ); (TS23, RNA in situ); 3 more
- Isl1 (ISL1 transcription factor, LIM/homeodomain): (TS23, RNA in situ)
- Uchl1 (ubiquitin carboxy-terminal hydrolase L1): (TS28, immunohistochemistry)
- Th (tyrosine hydroxylase): (TS28, immunohistochemistry)
